chorionic trophoblast cell differentiation (GO:0060718)
Homo sapiens, miEAA, GO Annotations indirect mature

microRNAs (90):
- hsa-miR-4703-5p
- hsa-miR-4698
- hsa-miR-6716-5p
- hsa-miR-192-5p
- hsa-miR-10a-5p
- hsa-miR-4789-5p
- hsa-miR-548g-5p
- hsa-miR-3144-3p
- hsa-miR-6831-5p
- hsa-miR-3927-3p
- hsa-miR-4477b
- hsa-miR-548aj-5p
- hsa-miR-548n
- hsa-miR-1297
- hsa-miR-376a-2-5p
- hsa-miR-1468-3p
- hsa-miR-19a-3p
- hsa-miR-5697
- hsa-miR-300
- hsa-miR-4431
- hsa-miR-196a-5p
- hsa-miR-3152-3p
- hsa-miR-33a-3p
- hsa-miR-424-5p
- hsa-miR-511-3p
- hsa-miR-3924
- hsa-miR-374c-5p
- hsa-miR-548x-5p
- hsa-let-7a-3p
- hsa-miR-98-3p
- hsa-let-7f-1-3p
- hsa-miR-4423-3p
- hsa-miR-195-5p
- hsa-miR-125a-3p
- hsa-miR-125a-5p
- hsa-miR-125b-5p
- hsa-miR-26b-5p
- hsa-miR-27b-3p
- hsa-miR-4640-3p
- hsa-miR-1258
- hsa-miR-16-5p
- hsa-miR-4475
- hsa-miR-196b-5p
- hsa-miR-5011-5p
- hsa-miR-6892-5p
- hsa-miR-548at-5p
- hsa-miR-15b-5p
- hsa-miR-223-5p
- hsa-miR-548t-5p
- hsa-miR-570-3p
- hsa-miR-6867-5p
- hsa-miR-548e-5p
- hsa-miR-2113
- hsa-miR-3942-5p
- hsa-miR-15a-5p
- hsa-miR-6844
- hsa-miR-6792-5p
- hsa-miR-1185-1-3p
- hsa-miR-6798-3p
- hsa-miR-4666a-3p
- hsa-miR-9-5p
- hsa-miR-574-5p
- hsa-miR-7856-5p
- hsa-miR-1250-3p
- hsa-miR-215-5p
- hsa-miR-548aw
- hsa-let-7b-5p
- hsa-miR-655-3p
- hsa-miR-27a-3p
- hsa-miR-3163
- hsa-miR-376a-5p
- hsa-miR-4528
- hsa-miR-95-5p
- hsa-miR-643
- hsa-let-7f-2-3p
- hsa-miR-548f-5p
- hsa-miR-128-3p
- hsa-miR-381-3p
- hsa-miR-497-5p
- hsa-miR-4465
- hsa-miR-6838-5p
- hsa-miR-4282
- hsa-miR-1277-5p
- hsa-miR-103a-3p
- hsa-miR-548az-5p
- hsa-miR-190a-3p
- hsa-let-7b-3p
- hsa-miR-1185-2-3p
- hsa-miR-26a-5p
- hsa-miR-19b-3p
